# positive regulation of leukocyte tethering or rolling (GO:1903238)

Organism: Mus musculus
Source: miEAA, GO Annotations indirect mature

microRNAs (28):
- mmu-miR-377-3p
- mmu-miR-181a-5p
- mmu-miR-212-5p
- mmu-miR-3108-5p
- mmu-miR-338-5p
- mmu-miR-136-5p
- mmu-miR-126a-5p
- mmu-miR-466d-5p
- mmu-miR-1195
- mmu-miR-452-5p
- mmu-let-7b-5p
- mmu-miR-376b-3p
- mmu-miR-466l-5p
- mmu-miR-3089-5p
- mmu-miR-3112-5p
- mmu-miR-692
- mmu-let-7e-5p
- mmu-miR-466i-5p
- mmu-miR-26a-5p
- mmu-miR-466f-5p
- mmu-miR-337-3p
- mmu-miR-706
- mmu-miR-363-5p
- mmu-miR-17-3p
- mmu-miR-9-5p
- mmu-miR-203-3p
- mmu-miR-466k
- mmu-miR-758-3p
